thin malleus neck
Mus musculus, Mouse Genome Informatics, Mammalian Phenotype annotations of single-gene genotypes

smaller diameter of the narrow contracted section of the malleus located between the head and the manubrium

Identifier: MP:0010328
Synonyms: thin collum mallei; thin malleal neck; thin neck of malleus
Parent terms: is a abnormal malleus neck morphology

Genes whose perturbation gives this phenotype (1):
- Tbx1 (T-box 1): Tbx1<tm1Pa>/Tbx1<tm1Pa> PMID:15652707
